Organism: Homo sapiens
Source: ChEA3 tissue library, hematopoietic
Content: genes co-expressed with the factor in samples of this tissue

Co-expressed genes (300):
TLCD2, SSTR2, CA5A, C5AR2, USHBP1, PKD1L2, DACT3, RP11-327P2.7, GHR, ZBTB8B, PLA2G4C, TOGARAM2, RIMS2, PRKN, TMEM130, CACNA1A, ZNF382, TSPAN10, TYRO3, IGHVII-30-43, TSLIG3C, PDE4C, C2orf92, P2RX5-TAX1BP3, PCDHA4,
ADAMTSL3, DENND2A, MGAT4C, ADAMTS4, ZNF793, GFOD2, WDPCP, CHST6, KCNJ6, ZNF554, CDC20B, PCDHB1, SCD5, AC156455.2, CPT1C, MYO15A, HAMP, FBXO27, GLB1L3, CYP3A5, MRPS17P1, ZNF774, RP11-286N22.8, SVOP, SLC35E3,
MPLKIP, GEMIN6, FGF13, PLPP2, BCAS4, GPR157, PTGR2, MOBP, CHST12, MARVELD3, RBM22P2, TRIM16L, CDKL5, SPIRE2, MCF2L2, WTIP, ZNF674, DENND2C, OPA3, HCAR1, DAPK2, AMN1, KIR3DX1, SLITRK2, DRAXIN,
ZNF713, RP11-333E13.4, BMPR1A, GALR1, MAGI2, AP4S1, RFTN2, GGT6, SAG, SCN3B, KCNB1, CFAP221, ADGRF1, METTL2B, FBLIM1, SYTL2, CAMK2B, MAST1, SLC24A2, KCNK3, CATSPERG, TNFRSF9, HSPA4L, NPFFR1, ARPIN,
DNAL1, AC073065.3, OPRD1, GTF2IRD2, MOGAT3, HMGB1P39, TRIM73, SULT2A1, LRTM1, ELAPOR1, SLC28A2, CA6, ZNF483, AC016712.1, SLC1A6, SCIN, GTF2IRD1, ECHDC2, DRC12, CYP1A2, NOS1, TCF23, ANKS4B, LRTOMT, RP11-307A17.2,
SLC29A4, LRRC74B, ATCAY, SH2D3A, EFCAB12, TRABD2A, ZBTB8A, FAM221A, TFAP4, CCDC30, ZNF383, DOCK8-AS1, CFAP74, KCNH6, SCRG1, ZNF843, SLC14A2, ACOT11, WNT9B, HRG, CCDC90B, COLEC12, KCNA7, ZNF556, RILPL1,
CFAP251, RP11-111M22.2, LRMDA, NALCN, AACS, ANKS1B, MYH7B, ZNF519, LIMK1, HAP1, ADGRG2, BORCS8, BCL2L15, FBXO48, PSPN, INTU, CNDP1, EMP2, ZNF283, ZNF19, CLCN2, NICN1, PTPN3, ETFBKMT, CNTNAP3B,
NECTIN4-AS1, FAM228B, TMEM134, FRMPD1, FITM2, ATP6V0D2, CCR4, ZNF70, MRLN, MIPOL1, MAS1, IGHVII-28-2, CTC-281F24.3, TMEM120B, PDP2, ITIH5, TACC2, ZNF716, RDH16, SHISA9, GREB1, C3orf70, HYAL4, SOX13, SLC25A16,
AC006509.7, ZNF969P, CHST5, CCNB3P1, DMWD, GJC1, CNKSR3, EFCAB6, SYNPO2L, DISP2, DSG3, AS3MT, IFT22, FUT2, RP3-449O17.1, ZNF429, LASP1NB, RPAP2, L2HGDH, MANSC1, CYP4F8, RPS6KA5, C6orf141, ZNF785, PEX26,
FAM227A, RP11-382D8.5, RP11-113I24.1, PGBD4, KCTD19, RP11-551L14.4, PAAF1, CTB-159G17.3, IYD, SAMD5, MINAR2, RP11-536C10.3, SLC4A8, ZNF557, SHISA2, WFDC1, CREG2, TMEM192, CATSPERB, STMND1, PROSER3, SLC22A25, EFCAB3, ZNF527, SLC36A2,
SLC16A10, NME7, SPATA6L, CTRC, KCNG4, MSANTD1, TERB1, C8orf34, CMB9-22P13.1, CTD-2547L16.3, AC009967.3, SLC52A1, NUGGC, MPV17L, MDS2, CYP2B6, SANBR, PPP5D1P, PDE6A, GTF2IP7, PARD6G, CFAP92, INO80C, SLC1A2, LGI1,
ELOC, AL354828.1, ABCC9, CCDC27, HSD17B2, CIROZ, DOC2A, MAPK13, LYPD5, PRR19, HES2, ADAM29, KCNE4, CACNG8, RPLP0P2, CTD-2245F17.3, SIM2, FER1L4, RP11-44F14.1, NPHP1, FRK, EML1, PCDHA10, RHBG, HTRA4

Transcription factor: HINFP (histone H4 transcription factor)
